GO term: tRNA 2'-phosphotransferase activity
Species: Candida albicans SC5314
Database: Gene Ontology annotations
Description: Catalysis of the reaction: 2'-phospho-[ligated tRNA] + NAD+ = mature tRNA + ADP ribose 1'',2''-phosphate + nicotinamide + H2O. This reaction is the transfer of the splice junction 2-phosphate from ligated tRNA to NAD+ to produce ADP-ribose 1'-2' cyclic phosphate.
Identifier: GO:0000215
Parent terms: is a phosphotransferase activity, alcohol group as acceptor; is a catalytic activity, acting on a tRNA
Aspect: molecular function
Evidence codes: IBA biological aspect of ancestor; IGI genetic interaction

Genes annotated directly (1):
- TPT1 (tRNA 2'-phosphotransferase): enables, IGI with SGD:S000005462 PMID:9826666; IBA
